Gene set: MP_DECREASED_CYTOKINE_LEVEL
Species: Mus musculus
Database: MSigDB 2026.2.Mm, Mammalian Phenotype Ontology
Description: less than the normal levels of any of the non-antibody proteins made by inflammatory leukocytes and some non-leukocytic cells that affect the behavior of other cells
Exact source: MP:0014434

Members (10):
Xaf1 Gt(ROSA)26Sor Leprot Zcchc3 Fibcd1 Ccr1 Ptgs2os Trim41 Snx8 Tasl
